Gene-disease associations from all sources, text mining included, DisGeNET
Organism: Homo sapiens

Infection caused by Francisella: IL1B
Infection caused by Human T-lymphotropic virus: MBL2, PRSS2
Infection caused by Lassa virus: HLA-C, IFNB1, LAMP1, TMBIM4
Infection caused by Loa: IL5, IL18R1, EBI3
Infection caused by Malassezia: POMC
Infection caused by Trichinella: F2RL1, NR1I2, SLC52A1
Infection due to Brucella suis: TACSTD2, CPQ, SYNJ2BP
Infection due to Clostridium chauvoei: SNAP25
Infection due to Mycobacterium kansasii: IFNG, GATA2
Infection due to anaerobic bacteria: SLC9A6
Infection due to resistant organism: SPINT1, ST14
Infection due to vancomycin resistant Staphylococcus aureus: SLC9A6, MAVS
Infection in solid organ transplant recipients: MBL2
Infection in the elderly: KRT31
Infection induced asthma: HRH4
Infection of amniotic cavity: IL1A, TEK
Infection of foot: CRP, ALB, PPP1R2C
Infection of uterus: IFNA1, IFNA13
Infection pyogenic: DECR1
Infections of musculoskeletal system: AHR, CSF3, IL9, KLRK1, KLRC4-KLRK1
Infections, Bunyavirus: IRF7, SARM1, MAVS
Infections, Calicivirus: FUT2, G3BP1
Infectious Encephalitis: S100B, CXCL13
Infectious Endophthalmitis: IL1RN
Infectious Enterocolitis: LCN2, PECAM1
Infectious Myelitis: IL1A, IL6, TNF
Infectious Myositis: IGHG1, IGHG2, IGKC, IL1RN, TARS1
Infectious disorder of bronchus: CFTR, COPD
Infectious enteritis: BPI, CXCL8, KLRG1, WDHD1, B3GAT1
Infectious gastroenteritis: HSPD1, HSPA14
Infectious pleural effusion: CRP
Infectious pneumonitis: GIPC1, DUOXA1, CRPPA
Infectious pustular vulvovaginitis: MAOA, SLC6A4, BAG3, LRRC4, C1orf52
Infective arthritis of shoulder region: CD4
Infective dermatitis: HLA-DRB1, THBS1, ATF7IP
Infective meningitis: CSF2, LAMC2, S100B
Infective otitis externa: SLC9A6
Infective pharyngitis: WDHD1
Inferior Wall Myocardial Infarction: SOD2, SULT1E1
Inferior lens subluxation: GNA11, GNAQ, BAP1, SF3B1, CYSLTR2
